Organism: Mus musculus
Source: MSigDB 2026.2.Mm, GO biological process

Members (10):
- Cdc6 (cell division cycle 6)
- Stil (Scl/Tal1 interrupting locus)
- Stox1 (storkhead box 1)
- Cdkn1b (cyclin dependent kinase inhibitor 1B)
- Spdya (speedy/RINGO cell cycle regulator family, member A)
- Pim1 (Pim1, proto-oncogene, serine/threonine kinase)
- Spdye4a (speedy/RINGO cell cycle regulator family, member E4A)
- Ccny (cyclin Y)
- Cdk5rap1 (CDK5 regulatory subunit associated protein 1)
- Psmd10 (proteasome (prosome, macropain) 26S subunit, non-ATPase, 10)

Set: GOBP_POSITIVE_REGULATION_OF_CYCLIN_DEPENDENT_PROTEIN_KINASE_ACTIVITY
positive regulation of cyclin-dependent protein kinase activity
Exact source: GO:1904031
